Relations of Homo sapiens RAB10 in MSigDB transcription factor motif sets, through Pathway Commons

RAB10 has its expression controlled by AHR; AR; CUX1; EBF2; ESRRA; ETS2; FOXO4; GATA1; GTF3A; HAND1; HIF1A; HOXA9; LEF1; MAFG; MAZ; MEIS1; NR3C1; NRF1; PAX4; POU2F1; RXRB; SP1; SREBF1; STAT1; TFCP2.
RAB10 has its expression controlled by YY1; ZBTB14.